Organism: Homo sapiens
Source: Harmonizome dataset PFOCR Pathway Figure Associations 2023
Set type: pathway

Genes (7):
- FAS (Fas cell surface death receptor)
- BID (BH3 interacting domain death agonist)
- BCL2 (BCL2 apoptosis regulator)
- BAX (BCL2 associated X, apoptosis regulator)
- XIAP (X-linked inhibitor of apoptosis)
- TRADD (TNFRSF1A associated via death domain)
- FADD (Fas associated via death domain)

Set: PMC2893101__F3
Apoptosis Signalling network (Pathway Figure Optical Character Recognition, )
Study: PMC2893101
Link: https://pfocr.wikipathways.org/figures/PMC2893101__F3.html
